microRNA set: PPT2
Species: Homo sapiens
Database: miEAA, miRTarBase mature

microRNAs (1):
- hsa-miR-98-5p
